Organism: Homo sapiens
Source: MSigDB 2026.2.Hs, GO biological process

Members (7):
- CNOT1 (CCR4-NOT transcription complex subunit 1)
- CNOT2 (CCR4-NOT transcription complex subunit 2)
- CNOT6 (CCR4-NOT transcription complex subunit 6)
- CNOT6L (CCR4-NOT transcription complex subunit 6 like)
- NBDY (negative regulator of P-body association)
- PAN2 (poly(A) specific ribonuclease subunit PAN2)
- PAN3 (poly(A) specific ribonuclease subunit PAN3)

Set: GOBP_REGULATION_OF_CYTOPLASMIC_MRNA_PROCESSING_BODY_ASSEMBLY
regulation of cytoplasmic mRNA processing body assembly
Exact source: GO:0010603
